Gene-disease associations from all sources, text mining included, DisGeNET
Organism: Homo sapiens
Each line gives the genes, then the name.

GPS2, KMT2D, KMT2B, BCOR, CCNB3 -> Undifferentiated spindle cell sarcoma
KMT2A -> Undifferentiated type acute leukemia
FOLH1, EWSR1, GLI2, HMBS, POU5F1 -> Undifferentiated/Unclassified Sarcoma
FLNA -> Undulate clavicles
FGFR1, TRIO, SMARCAL1, IFIH1, ANTXR1 -> Unerupted tooth
P2RX3, TAC1, TRPV1 -> Unexplained chronic cough
KCND3, PKP2 -> Unexplained sudden death
LAMB2, COLQ -> Unfavorable response of muscle weakness to acetylcholine esterase inhibitors
FGFR2, MSX2 -> Unicoronal craniosynostosis
MSX2, CEP120, FGFR3, CRYGD, TWIST1 -> Unicoronal synostosis
XRCC1, SNORD118 -> Unicuspid aortic valve
RPGRIP1 -> Unidirectional Nystagmus
HNF1B, CDA, CDAN1 -> Unilateral Multicystic Dysplastic Kidney
NPY, BDNF -> Unilateral Nasal Obstruction
TBX6 -> Unilateral Renal Hypoplasia
NEK1 -> Unilateral alveolar cleft of maxilla
EFNB1 -> Unilateral breast hypoplasia
BMP4, BCOR -> Unilateral cataract
MBTPS2 -> Unilateral chest hypoplasia
TFAP2A -> Unilateral conductive hearing impairment
H3-3A, FOXI1, KCNJ10 -> Unilateral deafness
ARSA -> Unilateral inguinal hernia NOS
SMUG1 -> Unilateral leg pain
EFNB2 -> Unilateral lobar pulmonary agenesis
EFNB2, SON -> Unilateral lung agenesis
PAX6 -> Unilateral microphthalmos
TBL1XR1 -> Unilateral narrow palpebral fissure
TUBB2B, PAX6 -> Unilateral polymicrogyria
TBX1, DGCR6, ESS2, DGCR2, DGCR8 -> Unilateral primary pulmonary dysgenesis
TRIO -> Unilateral radial aplasia
PIGN, BNC2 -> Unilateral renal dysplasia
REN -> Unilateral small kidney
HES7 -> Unilateral vertebral artery hypoplasia
NF2 -> Unilateral vestibular Schwannoma
SRD5A2 -> Uniparental Disomy
BMPER -> Unossified sacrum
ALPL, TRIP11 -> Unossified vertebral bodies
ADAM17 -> Unresectable Intrahepatic Cholangiocarcinoma
EPO, EPOR -> Unresectable Malignant Mesothelioma
MYCN -> Unresectable Neuroblastoma
